# PCBD1 (pterin-4 alpha-carbinolamine dehydratase 1)

Organism: Homo sapiens
Source: RegNetwork

Targets (11):
DVL2, DYRK1B, FXR2, FXYD2, GORASP2, HNF1A, LNX1, NIF3L1, NTAQ1, NUDT18, PCBD1
